cellular response to nutrient (GO:0031670)
Mus musculus, miEAA, GO Annotations mature

microRNAs (1):
mmu-miR-467b-5p
